# HP_RECURRENT_PANCREATITIS

Organism: Homo sapiens
Source: MSigDB 2026.2.Hs, Human Phenotype Ontology

Recurrent pancreatitis. A recurrent form of pancreatitis. [https://orcid.org/0000-0002-0736-9199]

Members (26):
- CASR (calcium sensing receptor)
- CAV1 (caveolin 1)
- CCDC47 (coiled-coil domain containing 47)
- CDC73 (cell division cycle 73)
- CPA1 (carboxypeptidase A1)
- CTRC (chymotrypsin C)
- GCGR (glucagon receptor)
- GPIHBP1 (glycosylphosphatidylinositol anchored high density lipoprotein binding protein 1)
- MT-CO1 (mitochondrially encoded cytochrome c oxidase I)
- MT-CO2 (mitochondrially encoded cytochrome c oxidase II)
- MT-CO3 (mitochondrially encoded cytochrome c oxidase III)
- MT-ND1 (mitochondrially encoded NADH dehydrogenase 1)
- MT-ND4 (mitochondrially encoded NADH dehydrogenase 4)
- MT-ND5 (mitochondrially encoded NADH dehydrogenase 5)
- MT-ND6 (mitochondrially encoded NADH dehydrogenase 6)
- MT-TF (mitochondrially encoded tRNA phenylalanine)
- MT-TH (mitochondrially encoded tRNA histidine)
- MT-TL1 (mitochondrially encoded tRNA leucine 1 (UUA/G))
- MT-TQ (mitochondrially encoded tRNA glutamine)
- MT-TS1 (mitochondrially encoded tRNA serine 1 (UCN))
- MT-TS2 (mitochondrially encoded tRNA serine 2 (AGU/C))
- MT-TW (mitochondrially encoded tRNA tryptophan)
- PRSS1 (serine protease 1)
- PRSS2 (serine protease 2)
- TRPV6 (transient receptor potential cation channel subfamily V member 6)
- WDR83OS (WD repeat domain 83 opposite strand)

Exact source: HP:0100027
